CLIP3 (Homo sapiens): relations recorded in MSigDB transcription factor motif sets

CLIP3 has its expression controlled by HNF1A; MAZ; MTF1; NFE2L1; NR2F2; PAX4.